Organism: Mus musculus
Source: miEAA, miRTarBase mature

microRNAs (4):
- mmu-miR-329-3p
- mmu-miR-362-3p
- mmu-miR-380-3p
- mmu-miR-466i-3p

microRNA set: Zbtb42
